GSK3A (glycogen synthase kinase 3 alpha)
Homo sapiens, KEA3, PIPs library

Content: binding partners predicted by PIPs

Interacting proteins (134):
ADAP1 AKAP12 ANXA2 ASB6 ATP2B1 AVPR1A BCL2 C1QBP CASP1 CASR CBL CCNE2 CCNY CD2 CD5 CDC20 CDC25A CDC42 CDX1 CEBPB CFTR CHAT CILK1 CYTH2 DGKD
DLX3 DNM1 DVL3 EDF1 EGFR EIF2S2 EWSR1 EZR F11R FGR FOXO3 GABRR1 GFAP GJA1 GJB1 GNA12 GNA15 GRIA1 GRIA2 GRIA4 GRIN2A GRIN2B GRK2 GRM1 GTF2A1
HABP4 HCLS1 HGS HLA-A HMGN1 HMGN2 HSPB8 INSR ITGB4 ITPKA JUN JUP KIT KRT18 LCK LMNB1 MAPK3 MDGA1 MGMT NAP1L1 NBN NCF1 NFATC1 NOS1 OCLN
OPRD1 PARD6A PARD6G PDE4B PDPK1 PEA15 PEBP1 PELP1 PFKFB2 PLCB1 PLD1 PLD2 PPP1R14A PPP1R2 PRKACB PRKCA PRKCE PRKCI PRKCZ PRKDC PRKG1 PTGIR PTPN11 PTPN12 PTPN2
PTPN6 RAC1 RACK1 RAF1 RAN RANBP1 RGS19 RGS2 RHO RHOA RRAD SEMA4B SGK1 SLAMF1 SNAP23 SNX33 SPAG1 SPTAN1 SRC SRSF9 SYK TACR2 TERT TGFB1 TIAM1
TOP2A TRPC3 TRPV6 TXNL1 UPF3B WAS YWHAB YWHAG YWHAZ
